miR-148a-3p
Homo sapiens, LncTarD

Positively regulated targets (1):
- PVT1 (Pvt1 oncogene): Breast cancer, cell migration(+);cell invasion(+); PMID 34859371
